Organism: Homo sapiens
Source: Harmonizome dataset GeneRIF Biological Term Annotations
Set type: biological term
Association: gene-biological term associations from literature-supported statements describing functions of genes
Measurement: association by literature curation

Genes (11):
NR3C1 CDKN1A MCAM GHRL ESR1 POU5F1 FURIN TGFB1 ELANE PDGFRB GHSR

Set: cyclical
